Transcription factor: ZNF577 (zinc finger protein 577)
Species: Homo sapiens
Database: TFLink, small- and large-scale evidence

Targets (426):
AACS, ABCA7, ABCC9, ABCF3, ABHD17A, ACACA, ACAD11, ACER3, ADA, ADCY4, ADD3, AFG1L, AIFM1, AKAP9, ALDOA, ALG1L1P, ALKBH2, ALOX12B, AMER1, AMN1, ANGEL1, ANGPTL6, ANP32A, AP1S3, APLP1,
ARAP1, ARHGEF3, ARHGEF39, ARID1A, ARIH1, ARL8B, ARMH3, ARPC1A, ARVCF, ATG5, AURKAIP1, AURKB, BANF1, BCAR3, BCAS3, BFSP1, BLOC1S1, BMS1, BOD1, BORCS6, BRIP1, BRK1, BRWD1, BTF3, BUB1B,
C11orf65, C11orf68, C1orf87, C6orf141, CASTOR3P, CATSPERG, CCDC159, CCDC186, CCIN, CCNJ, CCT6B, CD160, CDC40, CDC42SE1, CDH22, CDIP1, CDK4, CDK5R2, CDON, CENPM, CFAP299, CHFR, CIBAR2, CLDN23, CLK4,
CLN3, CLN5, COIL, COLGALT1, COPS3, COQ10A, CORO1C, CRADD, CWC25, CYB5B, DAGLB, DCP1A, DCUN1D4, DHRS7B, DHTKD1, DKKL1, DLL3, DNAI4, DNAJB9, DNAJC11, DRAP1, DRC2, DRC4, DUS2, DVL2,
EEPD1, EFCAB7, EGLN3, EIF1AD, EIF2D, EIF3D, ELK1, EMSY, ENPP3, EPPK1, ERP44, ESPN, EVA1C, EXOSC2, FAM117B, FAM234B, FBXO31, FBXO33, FCHO2, FES, FHL1, FMN2, FOCAD, FOXK2, FRMD7,
GABPB2, GALNTL5, GATAD2A, GCLC, GDI2, GIN1, GIT2, GLG1, GNGT1, GRN, GSK3A, GSN, GSTO2, GTF2I, GXYLT2, H2AC21, H4C1, HACD2, HAGH, HAPLN2, HAUS8, HCFC1R1, HEBP2, HERC5, HEXA,
HMGN3, IFI44L, IFT88, IFTAP, IL16, INKA2, INTS1, INTS14, INTS7, INVS, ISLR2, ITCH, ITGA7, ITGB3BP, JHY, JMJD4, JMJD6, KAT8, KCNN1, KCTD14, KIF13A, KLRK1, KRABD2, KRCC1, KRT8,
LBHD1, LCORL, LCP1, LGMN, LIN28B, LIPA, LOXL2, LRRC40, LRRC41, LRRC63, LRTOMT, LTK, LUZP1, LYN, LYPD5, LYPLA2, MAGT1, MAP1LC3B, MAP3K7, MAP4, MAP4K5, MARCHF8, MAU2, MB, MDC1,
MDH1, MED21, MED23, MET, MIX23, MKKS, MKRN2, MLST8, MPHOSPH8, MRPL39, MRPS22, MRPS31, MRPS33, MTF2, MTFMT, MTO1, MYO9B, NAE1, NAGA, NANOGNB, NAPSA, NBEA, NCKAP1L, NDC1, NDUFS7,
NEU1, NEUROD2, NFKBIB, NHLRC4, NLE1, NME9, NOL11, NOL6, NONO, NPHS1, NR4A1, NSUN2, NUF2, NUMA1, OGG1, ORAI3, P3H2, PA2G4, PAFAH2, PAK5, PALMD, PARS2, PCGF1, PDZD2, PDZD7,
PES1, PHF19, PIGQ, PIPOX, PLA2G15, PMM1, PNPLA8, POMT2, PPAN, PPIP5K2, PPP2R5A, PRDM9, PRKCG, PRKG2, PRMT3, PRPF18, PSMC1, PTPN2, PUM3, PYCR3, QSER1, RABEP2, RAD54B, RAI1, RB1CC1,
RBBP5, RCCD1, RFC1, RFTN1, RFWD3, RFX5, RGS5, RHPN2, RND1, RNF6, RORA, RPL10, RPL29, RPL36, RPLP2, RPS12, RRM1, RSPH3, RYR3, SAR1A, SARM1, SBNO2, SCAMP1, SCN3B, SCRN3,
SDC4, SH2B3, SIRT2, SLC22A11, SLC24A1, SLC25A16, SLC25A21, SLC39A3, SLC39A7, SLC44A1, SLC6A1, SLC7A2, SLFN12, SLX4IP, SMAD1, SMARCD2, SMG8, SNAP25, SNAP47, SNTB2, SPAG1, SPATS2L, SPESP1, SPINK9, SPMIP10,
SPNS1, SRD5A1, SRRM3, SRSF11, SSX7, ST3GAL2, ST7, STAG2, STARD10, STARD13, STAT2, STK33, STX18, STX4, SUGP1, SUMO1, SYCE2, TAF5L, TARS2, TBC1D14, TBL2, TBPL1, TCEANC, TCF7L2, TCP11L2,
TDRD3, TGFB1, THAP5, THOC6, TICRR, TM7SF3, TMEM150A, TMEM177, TMEM41B, TMUB1, TNFRSF10B, TNFRSF12A, TOR1AIP1, TRAF7, TRAPPC14, TRDMT1, TRIM15, TRIM55, TRIM9, TRPC4, TSC22D4, TTC1, TTLL13, TUBA1B, TYK2,
UBA5, UBC, UBE2G1, UQCC3, UQCRH, URB2, USP30, USP39, UTP4, VGLL3, VOPP1, VPS39, VPS50, VTN, WASF1, WDPCP, WDR11, WDR70, WNT8A, WWC1, XPOT, XXYLT1, YAE1, ZBTB7C, ZC3HC1,
ZDHHC4, ZFP30, ZFYVE27, ZNF217, ZNF219, ZNF226, ZNF274, ZNF280B, ZNF283, ZNF331, ZNF395, ZNF441, ZNF540, ZNF548, ZNF568, ZNF585B, ZNF586, ZNF638, ZNF675, ZNF688, ZNF697, ZNF829, ZNF875, ZRANB3, ZSCAN21,
ZSWIM4
